Set: phospholipase C-activating G-protein coupled receptor signaling pathway (GO:0007200)
Species: Danio rerio
Database: FishEnrichr library GO Biological Process 2018
Set type: genes annotated to a Gene Ontology biological process

Genes (51):
si:dkey-42l23, htr2cl2, c3ar1, gpr55a, adra1aa, gpr17, fpr1, c5ar1, si:ch211-207c7, htr2aa, gpr184, adra1ab, tm4sf21b, adcyap1r1a, si:dkey-96n2, p2ry10, f2r2.1, gpr174, gna11a, gna14, gpr35, vipb, adra1ba, gna15.3, htr2cl1,
gpr20, si:dkey-117a8, lpar5b, drd4-rs, f2r, p2ry8, drd4a, gna11b, gpr18, gna14a, LOC100329768, lpar6b, LOC100333265, si:ch211-132e22, si:ch211-132p1, lpar4, si:ch211-240b21, gpr65, si:dkey-163m14, si:ch211-137j23, ptger3, drd3, adra1bb, lpar6a, vip,
htr2ab
